Gene list: PMC6888083 F6
Species: Homo sapiens
Database: Enrichr library PFOCR Pathways 2023
Study: PMC6888083
Set type: genes read from a pathway figure of a published paper
Resource: https://pfocr.wikipathways.org/

Genes (9):
APC2, BCL9, DKK1, E2F5, FGF15, FGF19, RNF4, ZEB1, ZNRF3
